Organism: Homo sapiens
Source: miEAA, HMDD precursor

microRNAs (1):
- hsa-mir-146a

microRNA set: Gerstmann-Straussler-Scheinker Syndrome
